Gene signatures from one study (part 1 of 2)
Organism: Homo sapiens
Source: MSigDB 2026.2.Hs, cell type signatures
Publication: Gao S et al., PMID 29802404
Datasets: GSE103239

GAO_ESOPHAGUS_25W_C1_CILIATED_EPITHELIAL_CELLS
 Source: Supplementary Table 4: Esophagus_25W_Markers.
457 genes: AARS2, ABCA13, ABCB10, ADAP1, ADGB, ADGRE5, AGBL2, AGBL5, AK8, AK9, AKAP14, ALDH16A1, ALDH1A1, ALDH3B1, ALMS1, ANKMY1, ANKRD18A, ANKRD54, ANKRD66, ANKUB1, ANXA2R-OT1, AP3M2, APBB2, APCDD1, APH1B, ARHGAP18, ARHGAP39, ARHGEF11, ARHGEF38, ARL13B, ARMC2, ARMC3, ARRDC1-AS1, ASIC1, ASTN2, ATAT1, ATP2C2, ATP6V0A4, ATP6V1C2, ATXN2, B9D1, BAIAP3, BASP1, BBS1, BBS5, BCAS3, BPIFB1, BTC, C11orf16, C12orf76, C16orf46, C1orf87, C20orf96, C2CD2L, C2orf81, C5AR1, C6orf118, C7orf57, C8orf34, CABCOCO1, CACNG6, CAPS2, CAPSL, CCDC13, CCDC148, CCDC157, CCDC170, CCDC181, CCDC24, CCDC33, CCDC39, CCDC60, CCDC74A, CCDC74B, CCDC78, CCDC81, CCDC88C, CCN2, CD164L2, CD38, CDHR3, CDHR4, CDS1, CEBPA, CEP162, CEP43, CEP97, CES1, CES4A, CFAP126, CFAP144, CFAP20DC, CFAP210, CFAP221, CFAP276, CFAP299, CFAP300, CFAP43, CFAP44, CFAP46, CFAP47, CFAP52, CFAP53, CFAP54, CFAP57, CFAP61, CFAP69, CFAP90, CFAP91, CFAP92, CFAP95, CFAP96, CFP, CHST11, CHST9, CIBAR2, CIMAP1B, CIMIP1, CIMIP2C, CLDN16, CLXN, COL4A5, CP, CPEB1, CPLANE1, CROCC, CSMD1, CSPP1, CST6, CXXC4, DALRD3, DCDC1, DCDC2, DCP1B, DGCR6, DHRS9, DLEC1, DMPK, DNAAF1, DNAAF19, DNAAF4, DNAH1, DNAH10, DNAH11, DNAH12, DNAH5, DNAH6, DNAH7, DNAH9, DNAI1, DNAI2, DNAI3, DNAI4, DNAI7, DNAL1, DPCD, DPY19L1, DPY19L2, DPY19L2P2, DRC1, DRC2, DRC4, DTHD1, DTNA, DYDC2, DYNC2H1, DYNLT5, DZIP1L, DZIP3, ECRG4, ECT2L, EFCAB10, EFHB, EFHC1, EFHC2, ENDOG, ENPP4, ENPP5, ENSG00000292993, EP300-AS1, ERBB4, ERICH2, FABP6, FAM174A, FAM227A, FAM81B, FBXO15, FBXO31, FBXO36, FGF14, FHAD1, FRMPD2, FYB2, GALC, GALNS, GAS2L2, GCA, GIHCG, GJA4, GLB1L, GLIS3-AS1, GOLGA2P5, GPC5-AS1, GPRASP3, GYG2P1, HHLA2, HOATZ, HYDIN, IFT46, IFT56, IFT57, IFT70A, IFT80, IFT81, IFT88, IKZF4, IL20RA, IL5RA, INPP5B, IQCH, IQUB, ITGAL, ITGBL1, KATNB1, KCNB1, KCNE1, KCNMB2, KCNRG, KIAA2012, KIF17, KIF19, KIF27, KIF3A, KIF6, KIF9, KLF3-AS1, KLHDC9, KLHL32, KNDC1, KSR1, LDLRAD1, LGR4, LINC00205, LINC01571, LINC01722, LINC02345, LINC02532, LINC03086, LKAAEAR1, LMLN, LRIG1, LRRC10B, LRRC23, LRRC27, LRRC46, LRRC61, LRRC71, LRRC74B, LRRIQ1, LRWD1, LTBP1, LZTFL1, MACF1, MAP9, MAPK15, MAPRE3, MARCHF10, MAT1A, MB, MDH1B, METTL27, MIPEPP3, MLF1, MLLT1, MLPH, MOB1B, MORN2, MORN3, MPDZ, MRLN, MS4A8, NBEA, NEK10, NEK5, NELL2, NHLRC4, NOVA1, NPHP1, NPIPA1, NRP2, NWD1, NXF3, ODAD1, ODAD4, OR7E37P, OSGEP, OTUD1, OXTR, P4HTM, PACRG, PECR, PFN2, PHTF1, PIH1D2, PLAAT2, PLCB2, PLCG2, PLEKHS1, PNO1, POLQ, PPP1R36, PPP1R42, PRICKLE2, PRICKLE2-AS3, PRR29, PRUNE2, PSENEN, PTOV1-AS2, PTPRT, PTRH1, PZP, QTRT1, RABL2A, RABL2B, RAET1E, RARB, RASA3, RBM38, RGS22, RHPN1, RIBC1, RIBC2, RIIAD1, RITA1, RNASE4, RNLS, ROPN1L, RPGRIP1L, RRAD, RSPH1, RSPH4A, RSPH9, RUVBL1, SAMD15, SAXO2, SAXO6, SCGB2A1, SDF2L1, SGMS2, SHANK2, SIAH3, SLC12A7, SLC13A3, SLC22A16, SLC25A29, SLC27A2, SLC41A1, SLC44A4, SLC67A1, SLC6A9, SLC7A2, SLC9A4, SMPD2, SMPD3, SNHG14, SNORA7B, SNTN, SNX13, SNX29, SNX7, SPA17, SPAG1, SPAG17, SPAG6, SPAG8, SPATA17, SPATA18, SPATA4, SPATA6L, SPATS1, SPEF1, SPEF2, SPMIP6, SSBP4, SSUH2, ST6GALNAC2, STK33, STMND1, STOML3, STX2, STX7, SVOPL, SYBU, SYNE1, SYT10, SYTL3, TBC1D31, TCTN1, TEKT2, TEKT3, TEKT4, TFF3, TGM3, TIMM10B, TMC5, TMEM151B, TMEM190, TMEM231, TMEM232, TMEM234, TMEM45B, TMEM67, TNFRSF19, TOGARAM2, TP73, TRIM37, TRMT1, TRMT9B, TRPC1, TSNAXIP1, TSPAN15, TSPAN19, TTC16, TTC21A, TTC23L, TTLL6, TTLL7, TTLL9, TUBA4B, TXNDC11, UBE3D, UBXN10, UBXN11, USP2, USP24, USP51, VWA3A, VWA3B, WAKMAR2, WARS1, WDR19, WDR38, WDR54, WDR5B, WDR90, WFDC3, WNT16, ZBBX, ZBED4, ZBED5-AS1, ZMYND10, ZMYND12, ZNF273, ZNF322, ZNF440, ZNF674, ZNF688

GAO_ESOPHAGUS_25W_C2_KRT6BPOS_SECRETORY_PROGENITOR_CELLS
 Source: Supplementary Table 4: Esophagus_25W_Markers.
77 genes: USP6NL, MBD6, PDP1, ST3GAL4, HTRA2, BLNK, MID2, EPS8L1, CTSV, BMAL2, STEAP4, IGF2BP2-AS1, DUOXA2, BAHD1, TOR1B, GK, CALHM2, SPNS2, GPT2, TMPRSS11E, NCCRP1, SLC15A1, VASN, LINC01559, XDH, TGM2, APOBEC3A, MNX1, SECTM1, YJU2, SPRR2A, DUSP5, MANSC1, CACNB1, LIPH, GPR160, HOPX, SLC6A14, ZFAND2A, TMPRSS11D, ZNF710, GDPD3, PDE9A, VCPKMT, NTN4, GIT2, AGFG2, DUSP10, CDKN2A, PRSS22, MUC3A, ADAM28, KYNU, ISG15, MUC21, MCPH1, CEACAM1, ATP10B, TMPRSS11B, ZNF503-AS1, ADM, DUOX2, KRT78, MACC1, PDZK1IP1, S100A8, OAS1, RNF103-CHMP3, GAN, TBC1D2, HDAC9, NTHL1, GPRC5A, GBP4, PRSS8, PRSS27, CYP2B7P

GAO_ESOPHAGUS_25W_C3_FGFR1LOW_EPITHELIAL_CELLS
 Source: Supplementary Table 4: Esophagus_25W_Markers.
53 genes: ISYNA1, DIAPH3, IL10RA, SLC2A3, NDRG4, LAPTM5, CLCA2, PPP1R9B, CD69, LTV1, TMEM183A, RALY-AS1, GATD1-DT, FABP3, CYTIP, TRAF1, ZNF142, HYCC1, CD52, SHLD2, DNAJC4, RNF166, MBNL3, RBSN, C19orf48P, NUP35, ZNF462, CDIP1, DCAKD, GAS7, L3MBTL3, PIP4K2A, MCUR1, CCDC15, PHTF2, ACSF3, PEX11A, ARRDC2, PWWP2A, TCF7, NUP160, TET1, GAS2L1, DIPK1B, SPATC1L, SH3KBP1, LPXN, CLOCK, IRGQ, GPC1, CRTC1, RPL39L, SLC33A2

GAO_ESOPHAGUS_25W_C4_FGFR1HIGH_EPITHELIAL_CELLS
 Source: Supplementary Table 4: Esophagus_25W_Markers.
208 genes: AARS1, ABHD8, ABI3BP, ACKR1, ACOT9, ACP3, ADAM22, ADAM33, ADAMTS1, ADAMTS2, ADAMTSL1, ADGRB2, ADGRD1, ADGRL3, AFAP1L2, AOX1, APCDD1L-DT, ARHGAP10, ARHGAP30, ARHGAP42, ARMH4, ASB2, ASPA, ATP1A1-AS1, ATP9B, ATXN1L, BMP1, C17orf100, CA2, CADM4, CDC23, CDK5RAP1, CERS3, CHRDL1, CILP, CISD3, CMTM3, COL16A1, COL17A1, COL5A3, COLEC12, CPZ, CRKL, CRMP1, CSAD, CTSK, CYP1B1, DAGLA, DCHS1, DDX31, DENND10, DGUOK-AS1, DLC1, DLK1, DOCK11, EGR2, ELOVL6, ERMARD, ETFRF1, FBN1, FBXO4, FBXO44, FECH, FGFR1, FKBP10, FKBP7, FLRT2, FNDC5, FOXF1, FRRS1, FSIP2, FURIN, FZD10-AS1, GABBR1, GALT, GARNL3, GAS1, GFRA1, GHR, GLT8D2, GPR37, GRK5, HAUS2, HHAT, HIC1, HMCN2, HSPA1L, IFFO1, IKBIP, INKA1, ISLR, JAM2, JAM3, KCTD15, KDELR3, KLHL21, KLHL31, LAMA2, LCAT, LETMD1, LHFPL6, LINC00330, LINC02256, LPAR4, LUM, MED20, MED29, METTL17, METTL25, MFAP4, MFAP5, MMP2, MN1, NCBP1, NOD1, NOM1, NOMO1, NRP1, OGFOD3, P3H3, PAMR1, PBK, PCDH18, PCDH9, PCOLCE, PCSK6, PDGFRB, PDGFRL, PHETA1, PI15, PI16, PIANP, PIGK, PKDCC, PLEKHG5, PLXNC1, POLL, POSTN, PRKG2, PSMG3-AS1, PTBP2, RARRES2, RIC1, ROBO3, RTL5, RWDD2A, SACK1C, SCARA5, SDHAF4, SEH1L, SH3PXD2B, SH3TC2, SHQ1, SLC16A2, SLC35A1, SLC37A4, SLC45A1, SLC9A3-AS1, SLIT3, SNHG15, SNX10, SNX21, SOCS2, STARD9, STAT5B, SVEP1, SYT1, TADA2B, TARS3, TBC1D8B, TENM4, TGFBR3, THBS2, TMEM132A, TMEM144, TMSB15B, TNFAIP6, TPGS1, TRERF1, TRIM6, TRIM65, TRIO, TROAP, TSPAN4, TTK, U2AF2, USP32P2, USP49, VCAM1, VSTM4, WARS2, XPNPEP2, ZBTB17, ZDHHC8, ZFHX4, ZKSCAN3, ZNF354A, ZNF436, ZNF512, ZNF546, ZNF587, ZNF628, ZNF700, ZNF761, ZNF773, ZNF799, ZSCAN22, ZZEF1

GAO_LARGE_INTESTINE_24W_C10_ENTEROCYTE
 Source: Supplementary Table 4: L-Intes_24W_Markers.
56 genes: ANPEP, AOC1, AQP8, CA7, CDHR5, CEACAM7, CLDN23, CNKSR1, CYP2W1, CYP3A5, DGAT1, DPEP1, EFNA2, EPCIP, EPS8L3, GPANK1, GSTA1, GUCA2A, GUCA2B, HTATIP2, IGF2BP2, KCNJ5, LAD1, LPAR5, LRRC57, LYPD8, MALL, MAMDC4, MCF2L2, MLXIPL, MOGAT2, MSLN, MUC20, MYO1A, NBEAL1, NOXA1, NR1H4, NR1I2, PARP12, PLS1, PRAP1, PRSS3, RARRES1, RNPC3, SI, SLC13A1, SLC15A1, SLC35D2, SLC41A2, SLC6A19, SMIM24, SPIB, STEAP1, TMEM45B, TONSL, ZNF264

GAO_LARGE_INTESTINE_24W_C11_PANETH_LIKE_CELL
 Source: Supplementary Table 4: L-Intes_24W_Markers.
324 genes: ABCA1, ABCG1, ABI3, ABRAXAS2, ACP5, ACTRT3, ADA2, ADAP2, ADCY7, ADCY9, ADGRG5, AIF1, AOAH, APOBEC3A, ARHGDIB, ARL4C, ARRB2, ATF5, ATP11A, ATP1B3, ATP6V1B2, BCL2A1, BIRC3, BTK, C1QA, C1QB, C1QC, C2, C5AR1, CALHM6, CASP1, CCDC134, CCL3, CCL4, CCR1, CD14, CD163, CD163L1, CD180, CD209, CD300A, CD300E, CD33, CD37, CD4, CD40, CD48, CD53, CD68, CD74, CD83, CD84, CD86, CEBPB, CFP, CHI3L1, CIMAP1B, CLEC10A, CLEC2B, CLEC4G, CLEC7A, CMKLR1, CNEP1R1, CORO7, COTL1, CPVL, CR1, CREG1, CSF1R, CSF2RB, CSF3R, CTSC, CTSL, CTSZ, CXCL10, CXCL16, CXCL2, CXCL3, CXCL8, CXCL9, CXCR4, CYBB, CYRIA, CYTH4, DAB2, DNAJA4, DNASE1L3, DOCK2, DOK2, DUSP2, DUSP6, EBI3, EDEM1, EIF4A3, ENSG00000215022, ENSG00000283674, EOLA1, EVI2B, EYA2, F13A1, FAM110A, FAM168A, FCER1G, FCGR1A, FCGR2A, FCGR3A, FERMT3, FES, FGD2, FGL2, FLI1, FMNL1, FPR1, FYB1, GATM, GBP5, GFRA2, GGTA1, GLA, GM2A, GMFG, GNL3, GNPDA1, GPR132, GPR137B, GPR34, GPR65, GPSM3, HAVCR2, HCAR2, HCAR3, HCK, HCLS1, HCST, HLA-DMA, HLA-DMB, HLA-DPA1, HLA-DPB1, HLA-DQA1, HLA-DQB1, HLA-DRA, HLA-DRB1, HMOX1, HPGDS, HSPA6, ICAM1, ICAM4, IFI30, IFNGR1, IGSF6, IKZF1, IL10, IL1A, IL1B, IL1R2, IL1RN, IL23A, IL4I1, INHBA, INPP5D, IPMK, IRF8, IRS2, ITGAM, ITGAX, ITGB2, ITGB2-AS1, JMY, KIAA0930, KLHDC7B, KYNU, LAPTM5, LAT2, LCP1, LCP2, LGMN, LILRB1, LILRB2, LILRB4, LILRB5, LINC00996, LIPA, LMO2, LPAR6, LPCAT1, LSP1, LST1, LY86, LYN, LYPD3, LYVE1, LYZ, MAF, MAFB, MANBA, MARCHF1, MCOLN1, MERTK, METAP1D, METRNL, MFSD1, MMP9, MPEG1, MRC1, MS4A4A, MS4A6A, MS4A7, MTHFD2, NAIP, NAMPT, NCF1, NCF1B, NCF2, NCF4, NCKAP1L, NDST2, NFAM1, NFKBIE, NINJ1, NINJ2, NLRP3, NPL, NR4A2, NR4A3, NSMAF, NUFIP1, OGFRL1, OSM, PACC1, PDE4B, PELI1, PFKFB3, PGD, PIK3AP1, PLA2G7, PLAU, PLAUR, PLCB2, PLCG2, PLEK, PLIN2, PLXNC1, PPIF, PRKCB, PRMT9, PTAFR, PTGS2, PTPRC, PTPRE, RAC2, RAP2B, RASGEF1B, RASSF5, RGS19, RHBDF2, RIC1, RILPL2, RIPK2, RIPOR1, RNASE6, RNF144B, RSAD2, RUBCNL, RUNX3, SAMSN1, SECTM1, SFMBT2, SGK1, SGPP1, SH2B3, SIGLEC1, SIGLEC11, SLA, SLAMF7, SLAMF8, SLC15A3, SLC1A4, SLC23A2, SLC25A37, SLC35F6, SLC37A2, SLC7A5, SLC8B1, SLC9A9, SLCO2B1, SLFN11, SNN, SNX10, SNX20, SOD2, SPI1, SPIC, SPPL2A, SRGN, ST3GAL5, STAB1, STK26, STX11, TBXAS1, TFEC, THBD, TLR2, TLR4, TNF, TNFAIP2, TNFAIP3, TNFRSF1B, TNFSF13B, TPP1, TRAF1, TSPAN33, TYROBP, UAP1L1, UCP2, UVRAG, VAV1, VPS9D1, WAKMAR2, WAS, WDFY2, WDFY4, WIPF1, ZNF267, ZNF331

GAO_LARGE_INTESTINE_24W_C1_DCLK1POS_PROGENITOR
 Source: Supplementary Table 4: L-Intes_24W_Markers.
99 genes: ADAMTS1, ADAMTS2, ADAMTS4, ASPN, AZIN2, BASP1, BOC, C1QTNF3, C1QTNF6, C1R, C1S, C3, C7, CCDC80, CCL2, CERCAM, CLDN11, CLEC11A, COL14A1, COL16A1, COL1A1, COL1A2, COL3A1, COL5A1, COL5A2, COL6A6, COL8A1, COLEC12, CPXM1, CPZ, CSF1, CTHRC1, CYBRD1, DCN, DPT, FBLN1, FNDC1, FZD1, GBP1, GBP1P1, GFRA2, GPC6, GSTM5, HAPLN3, HTRA1, HYCC1, ICAM1, IFI6, IFIT2, IFIT3, ISLR, LAMA2, LOX, LPAR1, LRRC17, LUM, MAPK10, MATN2, MGP, MMP2, MRC2, MX1, MYC, NGFR, NNMT, OGN, OLFML1, PAMR1, PCOLCE, PDGFRL, PDPN, PHC1, PIEZO2, PLAGL1, PRICKLE1, QSER1, RCN3, RERG, SCN7A, SCUBE2, SERPINF1, SERPING1, SFRP1, SFRP2, SPARC, SPON1, SPON2, SPTLC3, SRPX, SVEP1, THBS2, TMEM59L, TNFAIP6, TPST1, TTYH2, VASN, VCAM1, VCAN, ZNF469

GAO_LARGE_INTESTINE_24W_C2_MKI67POS_PROGENITOR
 Source: Supplementary Table 4: L-Intes_24W_Markers.
113 genes: ACVRL1, ADGRF5, ANLN, APLNR, APOLD1, ARAP3, ARHGAP29, ARHGEF6, ASPM, AURKB, BGN, BIRC5, CALCRL, CASP10, CCNA2, CCNB1, CCNB2, CD248, CD34, CD93, CDC20, CDH5, CDK1, CDKN3, CENPF, CENPW, CLDN5, CLEC14A, CLEC3B, CRIM1-DT, CYYR1, DIPK2B, DLGAP5, EBF1, ECSCR, EGFL7, EMCN, ENG, ERG, ESAM, F2R, FABP4, FLT1, FOXC1, FZD4, GIMAP4, GIMAP6, GIMAP7, GNG11, H4C3, HEG1, HIP1, HMCN1, HSPA12B, HYAL2, INPP5D, IQGAP3, JAG2, JAM2, KDR, KIF20B, KNSTRN, LDB2, LMCD1, LRRC32, LRRC8C, MKI67, MMRN1, MMRN2, MXD3, MYCT1, NCAPD3, NDC80, NOS3, NRN1, NRP1, NUF2, NUSAP1, PALMD, PCAT19, PECAM1, PHF19, PIMREG, PLVAP, PODXL, PRC1, PTPRB, PTTG1, RAMP2, RAMP3, RGCC, RHOH, ROBO4, RRM2, SEC14L1, SERPINE2, SHE, SLCO2A1, SOX18, TACC3, TAL1, TFPI, TIE1, TK1, TM4SF1, TOP2A, TPX2, TRAIP, TROAP, TSPAN7, UBE2C, UBE2T, VWF

GAO_LARGE_INTESTINE_24W_C4_PROM1LOW_PROGENITOR
 Source: Supplementary Table 4: L-Intes_24W_Markers.
7 genes: ALCAM, GJC1, MEIS3, PART1, PTGES3L, RAB9B, SGCA

GAO_LARGE_INTESTINE_24W_C5_LGR5POS_STEM_CELL
 Source: Supplementary Table 4: L-Intes_24W_Markers.
60 genes: ACAD10, ACVR1C, ADH1C, ARSL, ATP10B, C16orf89, C6orf136, CDCA7, CFTR, CHMP4C, CHP2, CLDN15, CLDN2, CPA6, DAPK2, DDC, EFNA3, EVPL, F2RL1, FOXD2-AS1, GATA6-AS1, GDF15, GJB1, GJB2, GOLT1A, GPX2, HNF1A, HSD17B2, ITPKC, KMT2E-AS1, LEFTY1, LGR5, LIPG, LY6G6D, MGST1, MYOM3, NHERF4, NOX1, OLFM4, PCSK9, PKP2, PLAGL2, PLEKHH1, PPP1R1B, PTGDR, RGMB, RNF157, RNF186, SCAND3, SFN, SLC27A2, SLC38A4, SLPI, SOX9, SULT1B1, TAF4B, TMEM171, TSPAN8, URB1-DT, ZNF296

GAO_LARGE_INTESTINE_24W_C6_SECRETORY_PROGENITOR
 Source: Supplementary Table 4: L-Intes_24W_Markers.
22 genes: APOE, ARHGAP4, BCYRN1, C1orf174, FAN1, ITGAX, L3MBTL2, MBTPS1, MECOM, NCF1B, NRIP2, PJA1, PLXND1, RPS18P9, SFXN1, SLC9A3-OT1, STAB1, SYNE1, TYMP, WASH3P, WASHC1, YARS1

GAO_LARGE_INTESTINE_24W_C7_GOBLET_PROGENITOR
 Source: Supplementary Table 4: L-Intes_24W_Markers.
18 genes: ARL14, ATP6V1H, CHKB, CHST5, ELAPOR1, FOXA3, GALNT5, GPRIN2, HDIP1, ICA1, NFX1, PURA, REG4, SLC39A7, SPINK4, TSPAN15, WFDC2, ZG16B

GAO_LARGE_INTESTINE_24W_C8_GOBLET_CELL
 Source: Supplementary Table 4: L-Intes_24W_Markers.
41 genes: ANO7, ATP2C2, B3GNT6, BCAS1, CAPN8, CEACAM5, CEACAM6, CHGA, CLDN8, DHRS9, ENTPD8, ERN2, FAM110C, FER1L6, GALNT3, GPA33, HLA-F, IFI27, LGALS9C, MAP7, MLPH, MUC4, MUC5B, OSBPL7, PLCD1, PLEKHA6, PTPRN2, RASEF, SBNO1, SCNN1A, SLC17A5, SLC37A1, SORL1, SPDEF, STXBP5-AS1, SYT7, SYTL2, TSPAN1, UGT2B7, ZG16, ZMYND8

GAO_LARGE_INTESTINE_ADULT_CA_ENTEROENDOCRINE_CELLS
 Source: Supplementary Table 5: Adult L-Intes_Cell Type_Markers.
312 genes: ABAT, ABTB3, ACP3, ADAMTSL2, ADCY1, AFF3, AGTR1, AKAP6, ALKAL1, ALPK3, AMER3, AMIGO2, ANK2, AOAH, AP3B2, APBB1, APLP1, APOD, ARC, ARHGEF38-IT1, ARNT2, ARVCF, ASPA, ATP6V1C2, B3GAT1, BAIAP3, BCAS4, BEX1, BMERB1, BMPER, BMPR1B, BNIP3, C19orf44, C2CD4B, C7, CACNA1A, CACNA1D, CACNA2D1, CADPS, CALML3-AS1, CAMK2B, CAMK2N2, CASR, CASTOR3P, CBLN1, CBLN2, CBX6, CCDC181, CCDC40, CCDC74A, CCDC74B, CDH22, CDHR3, CDK5R2, CDKN2A, CEP126, CEP15, CEP170, CES1, CFAP300, CFC1, CHGB, CHRNB2, CIROZ, CNIH2, COL2A1, COL5A2, COL8A2, CPB1, CPE, CPLX2, CRYBA2, CTNND2, CXCL6, CXXC4, DIRAS3, DNAI3, DNAI7, DRICH1, DUSP26, DUSP4, DZIP3, EFCC1, ELAVL4, ENKD1, ENPP2, ETV1, F5, FAP, FAR2P2, FBLL1, FBXL16, FEV, FFAR2, FGFBP3, FGFR1, FMN2, FRMD6, FRY, FSTL4, FTX, GALR1, GDF11, GFRA3, GJA4, GLIS3, GLYATL3, GNAO1, GNAZ, GNG2, GOLGA7B, GPR173, GPRASP1, GPRIN1, GSG1, GULP1, HDAC9, HOPX, IGFBP3, INSL5, INSM1, ISL1-DT, ISYNA1, ITFG2-AS1, JAZF1, KCNC1, KCNH2, KCNH6, KCNH8, KCNJ3, KCNK3, KCNMB2, KIAA0319, KIF1A, KIF26A, KIF5C, KL, KLRC2, KRT40, LARP6, LCN15, LINC00670, LINC01014, LINC01571, LINC01725, LINC02593, LINC02712, LMX1A, LRRC36, MAFA, MAMSTR, MAP1B, MAP2, MAP6, MAP7D2, MAP9, MAPK8IP1, MAPK8IP2, MAPRE3, MARCHF4, MARK1, MATCAP2, MCOLN3, MLXIPL, MMP2, MS4A8, MSI1, MTCL1, MTCL3, MTURN, NAB2, NBEA, NCALD, NCKAP5, NEFL, NEUROD1, NFASC, NINL, NKX2-2, NOL4, NPY1R, NRP1, OGDHL, OR51E2, OSCP1, PALMD, PAM, PAPPA2, PAX4, PAX6, PCBP4, PCDH9, PCLO, PCSK1, PCSK1N, PDE2A, PDX1, PEG10, PENK-AS1, PF4V1, PGAM2, PITX3, PLCXD3, PLXND1, PNPLA3, PPFIA2, PRAF2, PRKD1, PRPH, PSCA, PTK7, PTPRN, QPCT, RAB3C, RAI2, RAMP1, RANBP3-DT, RAPGEF4, RASA4, REG4, RFX3, RFX6, RGS4, RGS9, RIIAD1, RIMBP2, RIMS2, RNF183, RTN1, RUNDC3A, SAMD3, SCAMP5, SCG2, SCG3, SCG5, SCGN, SCN3A, SCRN1, SCT, SDK2, SEMA3G, SERTAD4BP, SETBP1, SEZ6, SLAIN1, SLC15A1, SLC16A12, SLC16A2, SLC18A1, SLC25A27, SLC26A4-AS1, SLC26A7, SLC29A4, SLC38A11, SLC5A8, SLC7A2, SMARCA1, SMIM48, SMOC1, SNAP25, SOX12, SPART, SPHK1, SPOCK1, SPRED3, SPTBN4, SSTR5-AS1, ST18, STK33, STMN2, STMN3, STX1A, STXBP5L, SV2C, SYN1, SYNPR, SYP, SYT1, SYT4, SYT5, TAF6L, TAFA5, TAMALIN, TCEAL3, TDRP, TFPI, TGM3, THSD7A, TM7SF2, TMEM132D, TMEM198, TMEM63C, TMOD1, TNNC1, TPH1, TRAM1L1, TSPAN5, TTC23L, TTC41P, TTR, TUBA1A, TUBB2B, UCN3, UNC13A, VAT1L, VGF, VNN3P, VWA5B2, WASF3, ZFR2, ZNF460, ZP2

GAO_LARGE_INTESTINE_ADULT_CE_OLFM4HIGH_STEM_CELL
 Source: Supplementary Table 5: Adult L-Intes_Cell Type_Markers.
374 genes: AADACP1, ABCA9, ABCB6, ABCG1, ACSL1, ADAP2, ADGRF2P, ADH1A, ADHFE1, AIRE, AKR1D1, ALKBH1, AMER2, ANKDD1B, ANKMY1, ANKS1B, ANTXR1, AOC3, AP3M2, APBB1, APOBEC3A, AQP11, ARRB2, ATP1A2, ATP6V0D2, AUNIP, B4GALNT4, B4GALT6, BAG2, BARX2, BASP1-AS1, BCAM, BCL6, BEGAIN, BLM, BMAL1, BNC2, BTBD8, C11orf96, C14orf132, C16orf95, C1orf226, C2CD4C, C5AR1, C7, CACNA1C, CACNA1I, CACTIN, CAND2, CASQ2, CATSPERE, CBX7, CCDC170, CCDC80, CCNP, CD109-AS1, CD28, CD300E, CD36, CDC20B, CDC45, CDH6, CDKL2, CECR2, CENPE, CEP152, CEP290, CGNL1, CHIC1, CHST13, CLEC16A, CLEC19A, CMKLR2-AS, CMPK2, CMYA5, CNBD2, CNNM1, COL4A6, COL5A1, COL6A4P2, CPB2-AS1, CPED1, CPT1B, CTBP1-AS, CTIF, CTSZ, CTU1, CX3CL1, CXCL5, CYP2B6, DAND5, DCBLD1, DCDC2, DEMA1, DGAT2, DGKG, DHX57, DLST, DNAH5, DNAJC9-AS1, DUSP16, EFR3B, ELOVL5, ENSG00000236064, ENSG00000249328, ENSG00000255537, ENSG00000274253, ENSG00000290498, ENTPD1-AS1, EPG5, EPGN, EYS, FAM185A, FAM86B3P, FAM89A, FFAR2, FILIP1L, FOXL2NB, FOXP2, FPR1, GARIN5A, GAS6-DT, GATA2, GBGT1, GFI1, GINS1, GJC1, GNA12, GOLGA8H, GPC6, GREM1, GRIP2, GSDMA, GTF2IRD1, GUCY1A1, HACE1, HAR1A, HAUS8, HCAR2, HCN3, HEG1, HIVEP1, HLA-DQB1, HLA-DRB6, HMCN2, HNRNPKP3, HOXD4, HSD17B7P2, HSPA4L, HTR4, IFIT2, IFIT3, IKZF4, IL10RB-DT, IL23A, IL4I1, IL6ST-DT, INKA2-AS1, INTS2, IRAK2, KCNA5, KCNA7, KCNH8, KCNIP4, KCNQ4, KIF14, KIF21B, KLF7, KLHL25, KLHL32, KRABD4, KRT18P55, LATS2, LIAT1, LIG4, LIMS2, LINC00174, LINC00311, LINC00471, LINC00485, LINC00598, LINC00887, LINC00970, LINC01012, LINC01179, LINC01191, LINC01247, LINC01315, LINC01426, LINC01448, LINC01492, LINC01551, LINC01804, LINC02016, LINC02087, LINC02202, LINC02245, LINC02681, LINC02893, LINC03099, LIPE, LMNB1, LOXL1, LRRC20, LRRC73, LST1, LTB, LYRM9, MAMLD1, MAP2, MAPK11, MEIS3P1, MEOX2, MEX3B, MEX3D, MLXIPL, MPL, MPP7, MS4A10, MS4A7, MSANTD4, MSLN, MSX1, MTUS2, MUC5AC, MYBPC3, MYH11, MYT1, NANOS1, NBR2, NFATC1, NFATC4, NIN, NKX3-1, NPHP4, NRGN, NRIP2, OBSCN, OGFR, OR1N2, OR5M9, OR7D2, OR7E12P, OVCH1, OXER1, OXGR1, PAXBP1-AS1, PCED1B, PDGFRB, PDZD4, PFN1P2, PHKA1, PHLDA3, PIPSL, PKP1, PLA2G4E, PLEK, PLXDC1, PLXNC1, PMCHL2, POLQ, POLR3G, POM121L10P, PPEF2, PPIEL, PPP1R37, PREX1, PRND, PRPF4, PRR12, PRR7, PSORS1C1, QKI, QRFPR, RAB11FIP3, RAB36, RALYL, RAMP3, RBBP9, RBM26-AS1, RBP7, RBPMS, RCAN2, RDH8, RHBDL3, RIPOR2, RMI2, RNF215, RPS2P32, SAP25, SCAND3, SCN11A, SDK1, SENP3, SERPINB5, SERPINI1, SH2D7, SKI, SLC12A4, SLC16A14, SLC18A1, SLC1A2, SLC22A8, SLC24A4, SLC7A14, SLC9A7P1, SNTA1, SNTN, SPESP1, SSPN, ST3GAL5, SV2B, SYNPO, SYNPO2L, TBC1D25, TBKBP1, TBX2, TCTN2, TDRD5, TEKT5, TEX11, THAP8, TIMP4, TLR1, TMEFF2, TMEM102, TMEM169, TMEM178A, TMEM239, TMEM30A-DT, TMEM47, TMEM91, TNFSF15, TOX2, TRNP1, TRPV6, TSPYL5, TTK, TUBA8, UBOX5, UHRF1, UNC5CL, VASN, VMAC, VPS33B-DT, WFDC10B, WFDC3, WIPF3, WNT11, WNT9B, ZC3H7B, ZDBF2, ZDHHC8BP, ZFPM1, ZNF17, ZNF227, ZNF234, ZNF25, ZNF316, ZNF324, ZNF334, ZNF467, ZNF565, ZNF618, ZNF653, ZNF674, ZNF674-AS1, ZNF697, ZNF709, ZNF740, ZNF75D, ZNF773, ZNF845, ZXDB
